Organism: Caenorhabditis elegans
Source: WormEnrichr library GO Biological Process GeneRIF Predicted zscore
Set type: genes predicted for the term from their co-expression with genes already linked to it

Genes (200):
act-2, aly-3, ani-1, apc-1, apr-1, ari-1.2, ari-1.4, asd-1, aspm-1, attf-2, B0205.1, B0205.9, bath-42, bmk-1, bra-2, brc-1, brf-1, bub-3, bud-31, C01G6.3, C02B10.4, C08F8.3, C35E7.5, C47E8.4, C49F5.6,
C50B6.3, capg-1, capg-2, ccep-97, cdc-5L, cdk-1, cdl-1, cec-5, ced-4, ced-9, ceh-83, cfim-2, cfp-1, chdp-1, citk-1, citk-2, crn-1, ctf-4, cyb-1, cyk-4, D2030.8, ddx-17, div-1, dnj-23, dnsn-1,
dpl-1, drsh-1, dsb-2, dscc-1, dsh-2, dut-1, efl-1, emb-5, ergo-1, erh-2, F09G2.8, F10E9.3, F12F6.1, F13A7.14, F40F8.11, F54D5.5, F59E12.1, flh-1, fzy-1, gei-6, gfl-1, gon-4, ham-3, hcf-1, hcp-6,
hda-3, hel-1, him-1, hira-1, hrpf-2, hsr-9, htz-1, icp-1, inx-3, isw-1, jhdm-1, kbp-2, kle-2, knl-1, let-49, lex-1, lin-35, lin-37, lin-53, lin-54, lin-65, lsd-1, mbtr-1, mcd-1, mcm-10,
mcm-2, mcm-3, mcm-4, mcm-5, mcm-6, mcm-7, mdf-2, meg-3, mei-1, mes-4, mis-12, mlh-1, mrg-1, nasp-2, ndc-80, npp-10, npp-21, npp-5, npp-8, nrd-1, nrde-3, orc-3, orc-4, orc-5, pabp-2,
patr-1, pbrm-1, pcmd-1, pcn-1, penr-1, phf-10, pig-1, plk-1, pola-1, pold-2, pole-1, pqe-1, pri-1, psf-3, rad-51, rae-1, ran-1, rfc-3, rif-1.1, rnh-2, rnp-6, rnr-1, rpa-1, rpa-2, rpb-3,
rsp-6, rtfo-1, san-1, scc-1, sdc-1, set-1, set-2, set-21, sftb-1, sgo-1, ska-1, skp-1, smc-3, smc-4, sna-2, snfc-5, snpc-4, spt-16, ssup-72, sut-6, swan-1, swsn-2.2, swsn-4, swsn-6, swsn-7,
swsn-9, syf-3, T07F8.4, T19H12.2, tba-1, tba-2, tbb-1, tim-1, top-2, tost-1, tsp-12, tyms-1, ubq-1, ubr-5, ulp-2, unc-59, ung-1, vrk-1, wapl-1, wdr-5.1, xpo-1, Y106G6H.6, Y45G5AM.7, zen-4, ZK1053.4

Gene list: protein localization to chromatin (GO:0071168)
